MP_SMALL_LYMPH_NODES
Mus musculus, MSigDB 2026.2.Mm, Mammalian Phenotype Ontology

lymph nodes of decreased size

Exact source: MP:0002217

Members (64):
Arhgap45 Atm Atp6v1b2 Bcl3 Calu Ccr7 Ccrl2 Cd3g Cd40lg Chst3 Coro1a Crat Ctla4 Ctnnb1 Cytip Dach2 Dclre1c Dock2 Eef1a2 Flt3 Flt3l Foxn1 Fpr2 Galnt1 Gimap5
Gt(ROSA)26Sor Icos Ighm Il15 Il15ra Il2rg Il34 Il7 Il7r Itgal Itgb2 Jak3 Kmt2e Lbr Lcp2 Map3k14 Myc Nckap1l Nedd9 Nfatc3 Nlk Pik3cd Prkdc Rag2 Satb1
Sell Sgpl1 Sit1 Slc35c1 Tekt1 Tk1 Tnf Tnfsf13b Tnfsf15 Trat1 Xrcc5 Xrcc6 Zap70 Zeb1
